Organism: Mus musculus
Source: Rat Genome Database disease ontology annotations
Evidence codes: IEP expression pattern; IMP mutant phenotype; ISO sequence orthology

Genes annotated directly (3):
- Muc2 (mucin 2): IEP PMID:15882887
- Pml (promyelocytic leukemia): ISO PMID:31677607
- Mavs (mitochondrial antiviral signaling protein): severity, IMP PMID:30460894

Disease: Rotavirus Infections
Infection with any of the rotaviruses. Specific infections include human infantile diarrhea, neonatal calf diarrhea, and epidemic diarrhea of infant mice.
Identifier: DOID:9000645
Synonyms: Rotavirus Infection; Rotavirus infectious disease
Parent terms: is a Reoviridae Infections
